# programmed cell death

Organism: Xenopus laevis
Source: Gene Ontology annotations
Aspect: biological process
Evidence codes: IEA electronic annotation; IMP mutant phenotype

A process which begins when a cell receives an internal or external signal and activates a series of biochemical events (signaling pathway). The process ends with the death of the cell.

Genes annotated directly (2):
- thra.L (thyroid hormone receptor alpha L homeolog): acts upstream of or within, IMP PMID:12761852; IMP (part of metamorphosis; part of muscle cell apoptotic process; occurs in tail somite) PMID:12761852
- gdf6.L (growth differentiation factor 6 L homeolog): acts upstream of or within negative effect, IMP PMID:17010201; IMP (occurs in neural progenitor cell) PMID:17010201

Genes annotated directly: acts upstream of or within, IEA (6):
casp2.L gsdme.L htra2.S pjvk.L pjvk.S traf2.L

Further genes annotated to more specific terms (89):
aifm3.L, apaf1.L, atg3.S, babam2.L, bag6.L, bag6.S, bax.L, bax.S, bcl10.L, bcl10.S, bcl2.L, bcl2.S, bcl2l13.L, bid.S, birc6.L, birc6.S, bmf.S, bok.L, bok.S, casp3.2.S, casp7.L, casp8.L, casp8ap2.L, casp8ap2.S, cd40.L,
chek2.L, cidea.L, cidea.S, cideb.L, cideb.S, cidec.L, cidec.S, coa8.L, crip1.L, crip1.S, cul1.L, cul1.S, cul3.L, cul3.S, dapk1.L, dapk1.S, dedd.L, dedd.S, dedd2.L, dedd2.S, dffa.L, dffb.S, diablo.L, diablo.S, dido1.L,
dido1.S, fas.L, faslg.L, faslg.S, gapdh.S, hic1.L, hic2.L, hic2.S, itpk1.L, melk.L, mllt11.L, mllt11.S, notch2.L, notch2.S, pak5.L, pawr.L, pawr.S, pdcd6.L, pidd1.L, ppp1r13b.L, rnf152.L, rnf41.S, sav1.L, sav1.S, stk11.L,
stk4.S, taok1.L, taok1.S, tfpt.L, tfpt.S, tnfrsf14.L, topors.L, topors.S, tp53.L, tp63.L, tp63.S, tp73.L, tp73.S, XB22065716.L

Identifier: GO:0012501
Parent terms: is a cell death
Child terms with annotated genes: apoptotic process (88); programmed necrotic cell death (1)
